Organism: Homo sapiens
Source: Enrichr library Rummagene signatures
Set type: gene sets mined from supplementary tables of open-access papers
Resource: https://rummagene.com/

Labelled down (10):
COBL, GMNN, IFRD2, KCNK1, PSMG1, RMI1, SRPX, SUCLG2, TMEM63A, XPO1

Gene list: PMC3145766-pone.0022856.s007.xlsx-Down-reg-overrep-bp-BINGO-Unnamed 164
Study: PMC3145766
